Organism: Caenorhabditis elegans
Source: WormBase development annotations

Genes expressed at this stage: WBPaper00040986 (103):
- glp-1 (glp-1/Notch intracellular domain)
- B0310.2 (C2H2-type domain-containing protein;Putative zinc finger protein B0310.2)
- ceh-41 (Homeobox domain-containing protein)
- lin-13 (Zinc finger protein lin-13)
- mir-57 (ncRNA)
- elt-7 (Transcription factor elt-7)
- F38C2.7 (C3H1-type domain-containing protein)
- gadr-1 (pseudo)
- C50F7.5 (Basic proline-rich protein)
- pbrm-1 (Bromo domain-containing protein;HMG box domain-containing protein)
- his-72 (Histone H3.3 type 2)
- lin-1 (ETS domain-containing protein)
- skr-8 (Skp1-related protein)
- fkh-4 (Forkhead box protein fkh-4)
- pgp-2 (ABC-type xenobiotic transporter)
- ref-1 (Regulator of fusion ref-1)
- tlp-1 (Zinc finger protein tlp-1)
- ceh-21 (Homeobox protein ceh-21)
- pal-1 (Homeobox protein pal-1)
- sup-37 (C2H2-type domain-containing protein)
- tbx-8 (T-box transcription factor tbx-8)
- attf-2 (AT hook Transcription Factor family)
- ceh-36 (Homeobox protein ceh-36)
- tbx-37 (T-box protein 37)
- ref-2 (Zinc finger transcription factor ref-2)
- elt-1 (GATA-type domain-containing protein;Transcription factor elt-1)
- egl-27 (Egg-laying defective protein 27;GATA-type domain-containing protein)
- mep-1 (MOG interacting and ectopic P-granules protein 1)
- vab-7 (Homeobox protein vab-7)
- nhr-79 (Nuclear hormone receptor family member nhr-79;Nuclear receptor domain-containing protein)
- hlh-3 (Helix-loop-helix protein 3)
- eef-1A.1 (Elongation factor 1-alpha)
- R144.3 (C2H2-type domain-containing protein)
- hmg-1.2 (High mobility group protein 1.2)
- egl-5 (Homeobox protein egl-5)
- elt-2 (Transcription factor elt-2)
- cep-1 (Transcription factor cep-1)
- irx-1 (Putative iroquois-class homeodomain protein irx-1)
- sea-1 (T-box transcription factor 18)
- cdc-5L (Cell division cycle 5-like protein)
- ZK185.1 (C2H2-type domain-containing protein;Coiled-coil domain-containing protein 52)
- tbx-38 (T-box protein 38)
- dve-1 (Homeobox protein dve-1)
- pgp-3 (Multidrug resistance protein pgp-3)
- cnd-1 (Neurogenic differentiation factor 1)
- unc-130 (Forkhead box protein unc-130)
- myrf-2 (Myelin regulatory factor homolog 2, N-terminal)
- elt-6 (Transcription factor elt-6)
- lin-11 (Protein lin-11)
- madf-10 (MADF domain-containing protein)
- ceh-27 (Homeobox domain-containing protein)
- lin-26 (Transcription factor lin-26)
- dpl-1 (Transcription factor dpl-1)
- mml-1 (BHLH domain-containing protein;Protein WBSCR14 homolog)
- die-1 (C2H2-type domain-containing protein)
- nfyb-1 (Nuclear transcription factor Y subunit nfyb-1)
- saeg-2 (Suppressor of activated egl-4 protein 2)
- hlh-1 (Myoblast determination protein 1 homolog)
- tbx-9 (T-box transcription factor tbx-9)
- sdz-38 (C2H2-type domain-containing protein)
- end-1 (GATA-type domain-containing protein)
- sma-9 (Transcription factor sma-9)
- T22C8.3 (C2H2-type domain-containing protein)
- nob-1 (Homeobox protein nob-1)
- alr-1 (Homeobox ARX homolog alr-1)
- end-3 (GATA-type domain-containing protein)
- pax-3 (Paired box protein 3 homolog)
- dsl-1 (Delta-like protein dsl-1)
- ceh-32 (Homeobox protein ceh-32)
- pha-4 (Defective pharyngeal development protein 4)
- tbx-11 (Putative T-box protein 11)
- zip-9 (BZIP domain-containing protein)
- mab-5 (Homeobox protein mab-5)
- lir-2 (C2H2-type domain-containing protein)
- ceh-43 (Homeobox domain-containing protein;Homeobox protein ceh-43)
- attf-4 (AT hook-containing protein attf-4)
- nhr-57 (Nuclear hormone receptor family member nhr-57)
- dhhc-10 (Palmitoyltransferase)
- nhr-69 (Nuclear hormone receptor family member nhr-69)
- lsy-27 (Zinc finger protein lsy-27)
- eor-1 (C2H2-type domain-containing protein;Zinc finger protein)
- F21D5.9 (C2H2-type domain-containing protein)
- sdc-2 (Sex determination and dosage compensation protein sdc-2)
- hlh-26 (Helix-loop-helix protein 26)
- hmg-11 (HMG)
- sdz-28 (BTB domain-containing protein)
- lin-39 (Homeobox protein lin-39)
- C25D7.10 (TPT domain-containing protein)
- aptf-4 (Transcription factor aptf-4)
- tps-2 (Alpha,alpha-trehalose-phosphate synthase;Trehalose-6-phosphate phosphatase C-terminal domain-containing protein)
- hnd-1 (Hand transcription factor 1)
- ceh-6 (Homeobox protein ceh-6)
- nhr-25 (Nuclear hormone receptor family member nhr-25)
- pes-1 (Forkhead box protein pes-1)
- moe-3 (CCCH-type zinc finger protein moe-3)
- nhr-68 (NR LBD domain-containing protein;Nuclear hormone receptor family member nhr-68)
- cwn-1 (Protein Wnt-1)
- isw-1 (Chromatin-remodeling complex ATPase chain isw-1)
- nhr-2 (Nuclear hormone receptor family member nhr-2)
- F16B12.6 (DUF7747 domain-containing protein)
- hsp-3 (Heat shock 70 kDa protein C)
- rbm-26 (C3H1-type domain-containing protein;RRM domain-containing protein)
- swsn-7 (ARID domain-containing protein;SWI/SNF chromatin remodeling complex subunit swsn-7)

Life stage: 163 min post first-cleavage Ce
The time period encompassing the 163rd minute post first cleavage at 20 Centigrade with respect to Sulston's lineage tree.
Identifier: WBls:0000274
Parent terms: is a occurrent; is a C. elegans life stage occurring during gastrulation; part of gastrulating embryo Ce
